Gene list: TG(22:1(13Z)/20:5(5Z,8Z,11Z,14Z,17Z)/24:1(15Z))
Species: Homo sapiens
Database: Harmonizome dataset HMDB Metabolites of Enzymes
Link: http://www.hmdb.ca/metabolites/HMDB51851
Set type: metabolite
Association: protein-metabolite associations by manual literature curation
Measurement: association by literature curation

Genes (34):
CPT2 CD36 DGAT1 APOC3 DGAT2 PNLIPRP2 LIPE CEL APOB LIPG MOGAT2 APOA1 MOGAT3 LIPF PNPLA3 PNLIPRP1 APOE MTTP APOA5 LIPA P4HB CPT1B APOA4 CETP MOGAT1
PNLIP CES1 PLB1 MGLL SLC27A1 CPT1A LIPC PNPLA4 LPL
